Organism: Homo sapiens
Source: DisGeNET, all sources
Class: Finding

Score 0.1 to 0.3 (17):
AKT1 EXT1 INSR KCNH1 NF1 PTEN RPS6KA3 SMARCA2 SMARCA4 SMARCE1 TRPS1 CCNK MED12 ABCC9 SIN3A ZSWIM6 ANTXR1

Disease: Thick nasal alae
UMLS: C1844809
